Organism: Homo sapiens
Source: Enrichr library Rummagene signatures
Set type: gene sets mined from supplementary tables of open-access papers
Resource: https://rummagene.com/

Labelled down (1009):
AAAS, AANAT, ABCC6, ABRACL, ABTB3, ACAT1, ACRBP, ACSF2, ACSL5, ACSL6, ACSS3, ACTA1, ACTB, ACTRT3, ACVR2B, ACVRL1, ADA, ADAM8, ADAMTS1, ADAMTS14, ADAMTS9, ADD3, ADGRG1, ADGRL1, ADH5,
ADM, ADORA1, AGBL5, AGO2, AGTR1, AHCY, ALCAM, ALDH16A1, ALDH5A1, ALG8, AMIGO2, ANGPT2, ANGPT4, ANKRD10, ANKRD28, ANLN, ANO1, ANP32A, ANP32CP, ANXA2, ANXA2P2, ANXA6, AP1S1, APELA, AQP11,
AQP4, ARAP3, ARF3, ARG2, ARHGAP26, ARHGAP45, ARHGDIB, ARHGEF39, ARID3A, ARL3, ARL6IP1, ARMH4, ARTN, AS3MT, ASF1B, ATAD2, ATOH8, ATP1A2, ATP5F1E, ATP5F1EP2, ATP5IF1, ATP5MC3, ATP5ME, ATP8A1, ATP8B4,
ATXN7L1, AUH, AURKA, AURKB, BAHCC1, BANK1, BCAM, BCAR3, BCAT1, BCKDHB, BCO2, BICD1, BIRC5, BLVRB, BORA, BRIP1, BSG, BUB1, BUB1B, BUB1B-PAK6, CA3, CA4, CADM1, CALML4, CALR,
CAMK2G, CARD10, CASP8, CATSPER2, CBX2, CCDC12, CCDC158, CCDC167, CCDC18, CCDC34, CCDC50, CCDC69, CCDC88B, CCN1, CCN3, CCN5, CCNA2, CCNB1, CCNB2, CCND2, CCSAP, CD200, CD37, CD44, CDC20,
CDC25A, CDC25B, CDC25C, CDC42EP1, CDC6, CDCA2, CDCA3, CDCA5, CDCA7, CDH18, CDK1, CDK3, CDKN1C, CDKN2C, CDKN2D, CDKN3, CDON, CDT1, CEBPZOS, CENPA, CENPE, CENPH, CENPK, CENPL, CENPN,
CENPO, CENPQ, CENPS, CENPS-CORT, CENPU, CENPW, CENPX, CEP128, CEP152, CEP55, CEP72, CERK, CFAP61, CFAP90, CHAF1A, CHAF1B, CHCHD10, CHD5, CHEK1, CHEK2, CHL1, CHRNA3, CHST1, CHST11, CHST15,
CHST5, CHST6, CHTF18, CIART, CIP2A, CISD1, CISH, CKAP2, CKAP2L, CKB, CKS1B, CKS2, CLDND1, CLMN, CLSPN, CMC2, CNDP2, CNTNAP4, COL17A1, COPS9, CORO1A, COX17, COX7A2, COX7A2P2, COX8A,
COXFA4, COXFA4L2, CPA5, CPT1C, CPXM1, CRB2, CREB5, CRISPLD1, CSE1L, CSTB, CTC1, CTH, CTNNA2, CTNNA3, CTSC, CTSO, CXCL1, CXCL10, CXCL2, CXCL3, CXCL5, CXCL6, CYP2B6, CYRIA, DAAM2,
DAPP1, DAZAP1, DBF4, DBP, DCBLD2, DDAH1, DDIAS, DDIT4, DDR1, DDX39A, DECR1, DEPDC1, DEPDC1B, DEPTOR, DGKB, DHX58, DIAPH3, DICER1, DIPK2A, DKK2, DKKL1, DLGAP1, DLGAP5, DLL1, DLX1,
DLX2, DLX3, DNA2, DNAH11, DNAJC12, DNAJC15, DNAJC22, DNAJC6, DNMT1, DOK5, DOK6, DPYSL4, DRC10, DSC3, DSN1, DSP, DTL, DTYMK, DUSP16, DUSP7, DUSP8, DUT, DYNLT2B, E2F1, E2F2,
E2F7, E2F8, ECSCR, ECT2, EEF1A1, EEF1A1P5, EHBP1, EHHADH, EIF3F, ELAPOR2, ELN, EMILIN1, EMILIN2, ENO1, EPB41L2, EPDR1, EPHB6, EPSTI1, ERICH5, ERO1A, ERRFI1, ESCO2, ESM1, ESPL1, ETV1,
EXO1, EXTL1, EYA1, EYA2, EZH2, FABP3, FADS6, FAM107B, FAM110A, FAM13C, FAM149A, FAM161A, FAM89A, FANCD2, FANCI, FBL, FBLIM1, FBN2, FBXO5, FCGR1A, FCGR1BP, FEN1, FGF1, FGF22, FGF5,
FGF7, FGFR2, FGFR4, FHL2, FIGNL1, FILIP1L, FITM1, FKBP11, FMN1, FOXE3, FOXK1, FOXM1, FPGT, FRMD4A, FRMD4B, FRRS1, FST, G2E3, GABRG1, GALM, GAPDH, GAS2L3, GASK1B, GATA2, GBP5,
GCNT1, GDF11, GDNF, GGT5, GGT7, GHITM, GINS1, GINS2, GINS4, GIPC3, GJA5, GJB3, GJC1, GLIPR2, GLP1R, GLRB, GMNN, GNAT1, GNG2, GPAT3, GPRC5C, GRAMD2A, GRIA1, GRID2, GRIK2,
GRIP1, GRP, GSDMD, GSTM3, GTSE1, GUCY1A1, GUCY1B1, H2AC18, H2AC19, H2AZ1, H2AZ2, HAPLN3, HDDC2, HDGF, HELLS, HENMT1, HES1, HEXIM2, HEY1, HEYL, HIBADH, HIGD1A, HJURP, HLF, HMGA2,
HMGB1, HMGB2, HMGN1, HMMR, HNMT, HNRNPD, HOGA1, HOPX, HPGD, HR, HROB, HSP90B1, HSP90B2P, HUNK, HYAL3, HYLS1, IARS1, ID1, ID2, ID3, ID4, IDH2, IER3, IFI35, IFI44L,
IFIH1, IFIT1, IFIT1B, IGFBP3, IGFBP5, IGFBP6, IGFN1, IKZF2, IL10RB, IL15, IL31RA, IL33R, IL6, IL7R, INCENP, INPP4A, INTS7, IPPK, IQGAP2, IQGAP3, IRF1, IRS1, IRX3, ISL1, ITGA1,
ITGB4, ITIH5, ITPRIP, JAKMIP2, KANK4, KARS1, KCNAB2, KCNH2, KCNH7, KCNK5, KCTD8, KDM6B, KERA, KIAA1549, KIF11, KIF14, KIF15, KIF18A, KIF18B, KIF20A, KIF20B, KIF21B, KIF22, KIF23, KIF24,
KIF2C, KIF5A, KIFAP3, KIFC1, KIFC3, KLHL32, KNSTRN, KNTC1, KPNA2, LACC1, LAMA1, LAMA5, LAPTM5, LBR, LBX1, LCP1, LDHB, LFNG, LGALS1, LGALS3BP, LIG1, LIN7A, LIN9, LIPG, LIPT2,
LITAF, LMNB2, LNP1, LONP1, LPCAT1, LPCAT3, LPL, LPP, LRRC15, LRRC32, LRRC49, LRRN3, LSM3, LSM4, LSM6, LURAP1L, LYN, MACC1, MAGOHB, MAN1B1, MAP3K11, MAP3K21, MAP4K4, MAPK8IP1, MARCHF3,
MARCKS, MARCKSL1, MASTL, MATN2, MBP, MCCC1, MCM10, MCM2, MCM3, MCM4, MCM5, MCM7, MCM8, MCUB, MDFI, MDH1, MDH2, MDK, MEGF10, MEGF6, MELK, MEOX1, MEST, MGLL, MGME1,
MGST3, MIF, MIS18A, MIS18BP1, MMP19, MMS22L, MND1, MOB3B, MOGAT1, MOV10, MPP7, MRC1, MRPS15, MRPS24, MRTFA, MSH2, MSTN, MT1X, MT2A, MTBP, MTFR2, MTMR7, MTUS1, MX1, MX2,
MXD3, MYB, MYBL1, MYBL2, MYF5, MYOD1, NABP1, NACA, NANOG, NANOGP1, NANOGP8, NAP1L1, NAP1L5, NASP, NCALD, NCAPD2, NCAPD3, NCAPG, NCAPG2, NCAPH, NCOR2, NDC1, NDC80, NDRG4, NDUFA12,
NDUFC1, NDUFS4, NEDD9, NEIL3, NEK2, NES, NETO1, NIPSNAP1, NIPSNAP3A, NIPSNAP3B, NME1-NME2, NME2, NME2P1, NNAT, NOG, NOTCH1, NPC2, NPM3, NR1D1, NRM, NRP1, NT5DC1, NT5E, NTRK2, NTS,
NUDT1, NUDT14, NUDT5, NUF2, NUP210L, NUSAP1, OCIAD2, OGG1, OGN, OIP5, OLFML2A, OR51D1, ORC1, P2RY1, P3H2, P4HB, PAG1, PAGR1, PAK4, PAK6, PAN2, PAPPA, PARM1, PARPBP, PAX3,
PAX7, PAX8, PBK, PC, PCBP3, PCCB, PCDH1, PCDH17, PCDH18, PCED1B, PCK2, PCLAF, PCNA, PCOLCE2, PCP4L1, PCSK4, PCTP, PDE1B, PDE3B, PDE4B, PDE7B, PDGFA, PDIA3, PDIA4, PDIA6,
PDLIM1, PER2, PFN1, PGAM1, PGAM2, PGAM4, PHACTR1, PHF19, PHGDH, PHKG1, PIANP, PIK3R3, PIMREG, PIWIL4, PKHD1, PLA2G7, PLCB1, PLCD4, PLCG2, PLEK2, PLEKHG4, PLIN3, PLK1, PLK4, PLXNA2,
PM20D1, PMF1, PMF1-BGLAP, PNKD, POC1A, POFUT3, POLA2, POLE, POLE2, POLE4, POLQ, POLR1D, POLR1F, POP1, POR, POSTN, POU2F1, PPARG, PPIF, PPP1R3B, PPP4C, PRC1, PRDX5, PRKAR1B, PRKCB,
PRKCQ, PRKG2, PROM1, PRR11, PSAT1, PSD4, PSMB5, PSMB6, PSMC3IP, PSMD8, PSPH, PSRC1, PSTK, PSTPIP1, PTCH2, PTMA, PTPRN2, PTPRR, PTTG1, PTTG2, PTTG3P, PYCARD, QPRT, RAB26, RAB3A,
RABGGTB, RAD18, RAD51, RAD51AP1, RAD51C, RAD54B, RAD54L, RANGAP1, RAP2B, RAPGEF3, RARRES1, RASSF4, RBM44, RCN3, RCOR2, RCSD1, RDM1, RECQL4, REEP4, RFFL, RFX3, RFX5, RGMB, RGS17, RGS3,
RHBDF2, RHNO1, RIMS3, RMI2, RNASE4, RNASEH2A, RNASEH2C, RNF145, RNFT2, RPA3, RPGRIP1L, RPL11, RPL17, RPL22L1, RPL24, RPL27A, RPL3, RPL35A, RPL37, RPL7, RPLP2, RPN2, RPRM, RPS10, RPS23,
RPS28, RPS29, RRAS2, RRM2, RSRC1, RTP4, RUMY1, RUMY2, RUMY3, RUMY4, RUNDC3A, RUNX2, RUVBL1, SACK1D, SAMD11, SAPCD2, SARS1, SCFD2, SCN1A, SCN7A, SDF2L1, SELENBP1, SEM1, SEMA3F, SEMA6B,
SERPINH1, SF3B5, SGO1, SGO2, SGPL1, SH2B2, SH2D3C, SH3BGR, SH3BP1, SHCBP1, SHISAL1, SHMT2, SHROOM3, SHTN1, SIM2, SIX1, SKA1, SKA3, SLC14A1, SLC16A1, SLC16A11, SLC22A23, SLC24A5, SLC25A37, SLC38A3,
SLC39A8, SLC6A13, SLC6A17, SLC7A11, SLC7A5, SLC7A8, SLC9A9, SLCO5A1, SLFN11, SLFN13, SMAD6, SMAD9, SMC2, SMC4, SMIM8, SMOC1, SMTN, SMTNL2, SMURF2, SNAI1, SNAI2, SNRPA, SNRPE, SOCS2, SOD1,
SORD, SOX12, SOX8, SP7, SPARCL1, SPC24, SPC25, SPCS3, SPDL1, SPINK5, SPSB4, SRSF12, SRSF7, ST3GAL6, ST6GAL1, ST8SIA1, ST8SIA4, STAC2, STC2, STING1, STK31, STK32C, STMN1, STMN2, STON2,
STX3, STXBP6, SUB1, SUCLG2, SUSD2, SUSD5, SV2A, SVOP, SYCE2, SYT17, TACC3, TAGLN2, TANC2, TC2N, TCF19, TDP1, TET1, TGFB3, TGFBI, THSD7A, TIAM1, TINAGL1, TLCD4, TM6SF2, TMEM106A,
TMEM160, TMEM196, TMEM200C, TMEM258, TMEM40, TMEM59L, TMEM65, TMPO, TNC, TNFSF13, TNFSF15, TNFSF8, TOMM5, TONSL, TOP1, TOP2A, TOR2A, TPX2, TRAF1, TRAIP, TRERF1, TRIM34, TRIM47, TRIP13, TSPAN11,
TSPAN15, TSPAN2, TSPAN5, TSPAN9, TSPO, TTF2, TTK, TTLL7, TTYH3, TUBA1B, TUBA1C, TUBA8, TUBB, TUBB2A, TUBB2B, TUBB4B, TUBB6, TWIST1, TXN, TXNDC17, TYMS, UBA7, UBALD2, UBASH3B, UBE2C,
UBE2S, UBXN2A, UCHL1, UCP2, UGCG, UHRF1, ULK4, UPP1, UQCC2, UQCC5, UROS, VANGL2, VASN, VCAN, VEGFC, VGF, VIM, VRK1, VWA3B, WDHD1, WDR86, WNT10B, WNT9A, WSCD1, WWC1,
XKR8, XRCC2, YJEFN3, ZBTB18, ZBTB25, ZCCHC3, ZNF462, ZWILCH, ZYG11A

Gene list: PMC8685427-DataSheet9.XLSX-List Of Overlap Results Genes-1137 Genes Included Exclusively In mRNA Down
Study: PMC8685427
